Organism: Mus musculus
Source: Enrichr library ChEA 2022
Set type: target genes near binding peaks of a transcription factor in ChIP experiments
Resource: https://maayanlab.cloud/chea3/

Genes (1475):
Nudt5, Ddx11, Tsr1, Ier2, Mrpl23, Tmem80, Mapre2, Brca2, Arid1b, Gdap2, Ubl7, Cops7b, Setd2, Gtf2h4, Hdgf, Cdk6, Usf1, Neurl3, Adpgk, Ttll4, Rock2, Rad1, Phf12, St7, Rhbdd3,
Pyroxd2, Apoe, Ywhae, Arid3a, Chst8, Itgal, Man2c1, Rdx, Fam117b, Rrm2, Rsl24d1, Triap1, Tmem43, Zbtb12, Nek2, Arpc2, Flot1, Pigl, Psmd3, Zc3h7a, Rbm10, Hcst, Slc30a1, Cmtm3, Tmx2,
Xpo1, Snd1, P2rx4, Cyb5r1, Cflar, Dnajb6, Hsf1, Kifap3, Trappc5, Fam133b, Nrm, Zcwpw1, Xrcc5, Ankmy2, Tcf4, Chchd1, Trim32, Bap1, Huwe1, Rab27a, Cd320, Fahd1, Psap, Zbtb9, Cul7,
Trim16, Sar1b, B4galt7, Agpat1, Lonp1, Ap1g1, Nfkbie, Rgs14, Dpp8, Pcdh7, Atp6v1b2, Tbx3, Msh2, Tas1r1, Depdc1b, Ift140, Cstf2t, Lrrk2, Mrpl28, Dnajc30, Pim2, Vcl, Adck2, Stard3, Rpl31,
Slc35b2, Stag1, Hspa5, Nme4, Fbxo34, Zwint, Hltf, Rab33b, Pafah2, Nup214, Odf2l, Cdc16, Gin1, Rab40b, Hcfc1r1, Pbrm1, Cutc, Ifrd2, Rnf138, Zcchc2, Pitpnb, Lrrc40, Rpe, Sf3b5, Def6,
Elovl7, Ankra2, Narf, Elovl5, Itch, Fbxo43, Plscr2, Prpf6, Ptafr, Gnpat, Camk2g, Dusp7, Dctd, Pigg, Fkbp3, Adamts10, Mrps15, Rabep2, Aff1, Lbr, Hs6st1, Lgals9, Sfpq, Trip4, Rab26,
Usp4, Gps2, Egr1, Tmem39a, Camta1, Mgat5, Col11a2, Ccdc88a, Pus10, Agk, Abi2, Irf2bp1, Rab17, Laptm4b, Tmem185b, Npdc1, Tpd52l2, Clec5a, Ypel3, Hjurp, Pif1, Man2a1, Nars2, Spsb2, Fancl,
Slc9d1, Ptgr2, Spred1, Abhd14b, Taf15, Ddx51, Pik3r2, Ints4, Ndufaf3, Trim26, Tuba4a, Cwc15, Hpca, Dna2, Slc7a6, Mrpl9, Hnrnpl, Abhd15, Prrc1, Ifnar1, Wdr43, Alg14, Ppig, Clasp1, Jag2,
Arl6ip5, Imp4, Arl1, Hes1, Rrm1, Ube3a, Purg, Clcn2, Dntt, Hmga1, Bbs10, Cbx8, Cct7, Mblac2, Mcm3ap, Ltb, Pomp, Havcr2, Esrrg, Golga4, Gmip, Ctdsp1, Rsrc1, Lta4h, Tspan32,
Vamp1, Ctxn1, Pla2g2f, Stil, Adat2, Ankrd9, Ttc36, Capzb, Egfl7, Lrrc59, Vav3, Tiparp, Polr2h, Stradb, Orai3, Rab8a, Zmat5, Nbn, Rint1, Rhoq, Peli1, Dhrs13, Pdss1, Bhlhe40, Cfl1,
Ing5, Slc44a4, Gle1, Mmp28, Nubp1, Shroom3, Slc9a1, Nt5c2, Rps29, Wdr75, Pibf1, Hint1, Sesn3, Nktr, Faim, Fzd4, Tmem192, Pi16, As3mt, Ppfibp1, Mgst2, Cmpk2, Klhdc10, Bcl7b, Tex14,
Dusp2, Vps4a, Mrpl20, Ikzf1, Matr3, Cab39, Arhgef4, Ift54, Gtf2h3, Treml2, Slc25a24, Trmt1, Timm8b, Ercc4, Smc1a, Ptpn7, Meaf6, Ptger3, Letmd1, Nanos1, Tmem176a, Lmo2, Ncapd3, Maf1, Srm,
Notch2, Zbtb8os, Mtdh, Ap3b1, Tbc1d1, Mrpl53, Cdk19, Eaf1, Wac, Wdr25, Mical1, Polr2j, Pcif1, P2rx1, Cdipt, Smyd4, Tnik, Prpf4b, Rabgap1, Pogz, Eif5b, Mogs, Sox5, Bcar3, Rhpn2,
Pigt, Slc38a6, Lrguk, Poc1b, Dstyk, Pycr2, Prkcq, Acot4, Pknox1, Zfp1, Mapk11, Rrp9, Ndufb3, Minpp1, Pdpk1, Abcg1, Impact, Rasgrp4, Id3, Myadm, Epb41l4a, Cttnbp2nl, Malt1, Dtwd1, Cntnap1,
Ube2n, Pkn3, Lgals1, Dlst, Sccpdh, Kat2b, Rnf167, Maff, Ccdc6, Cep55, Mrrf, Sack1d, Celf6, Raver1, Pcm1, Wdr90, Ep300, Map2k7, Bambi, Ascc2, Ankzf1, Adamts6, Vps36, Taf4b, Hmgxb4,
Taf13, Ddx55, Fnip1, Gpr39, Mtg1, Ppp1r10, Ankrd40, Arl8a, Ndfip1, Psma6, Asf1b, Camkk2, Calhm2, Fubp3, Wdr5, Slc11a1, Phlpp1, Dennd1b, Ssbp1, Xrra1, Zbtb11, Parm1, Mmp9, Gcnt4, Snrnp200,
Baiap2, Hps4, Akap8l, Bivm, Pomt1, Mapda, Cebpd, Psmd1, Cdc25a, Tyrobp, Med28, Nol7, Rhot1, Nol10, Gimap6, Crcp, Pomc, Mrps31, Gtf2h5, Ercc1, Fut8, Slu7, Cnnm2, Acbd4, Dnmt3b,
Eif4e2, Dpcd, Rwdd2a, Naa20, Rnps1, Trim7, Tbck, Ubr3, Bmpr2, Atg4b, Btbd19, Snn, Ankle1, Tbp, Agbl5, FUT10, Dohh, Nfkbil1, Fastkd3, Ercc5, Phyh, Itsn1, Eeig1, Lyn, Rfx7,
Sae1, Pgp, Adat1, Mtmr6, Ppp3ca, Cul2, Slc36a2, Entpd7, Slc26a11, Ctdspl2, Ppp1r15b, Nup50, Mrps10, Polr2e, Trim24, Tbcc, Nbeal1, Stx18, Psmb2, Mtf2, Mars2, Adam10, Ctnna1, Npm3, Ormdl1,
Pcdhgc3, Iffo2, Camkk1, Jund, Izumo1, Cyp46a1, Mrpl38, Mvk, Dusp4, Ndufs2, Tob1, Fyttd1, Dlk2, Mark3, Dus3l, Actr8, Rtn4ip1, Sp9, Pdcl3, Cux1, Pram1, Nde1, Irf1, Atrip, Kptn,
Vtn, Gpatch2, Hmgb2, B3gnt9, Zmym6, Stk4, Brd9, Dazap2, Lrrc61, Calm1, Eno3, Atp13a2, Dbt, Tmem164, Terf1, Acadsb, Gmppa, Wwox, Bpnt1, Ramp1, Wdr76, Sirpa, Smarca2, Creg1, Adck5,
Ncbp2, Rsph9, Lysmd1, Rab11fip3, Phlda3, Klhl10, Pyroxd1, Ttyh2, Pkd2l2, Phc2, Klhl7, Zfp28, Ppp3r1, Wdr47, Ube2t, Nat8l, Rc3h1, Usp18, Gtf2h1, Vamp4, Tox4, Rbp2, Krt86, Snap25, Atxn2,
Nfat5, Atp2a3, Krcc1, Chordc1, Scai, Txnl4a, Jun, Mrps2, Eif2d, Gorasp2, Ccdc138, Mrpl30, Ccdc134, Vps18, Znrf1, Itpr3, Pitpna, Fbxo21, F2rl3, Klhdc2, Wif1, Nos3, Lyplal1, Abhd13, Eif4a2,
Eid1, Mcph1, B4galnt1, Relt, Brpf3, Fkbp1a, Ttl, Xbp1, Arsg, Rbbp7, Dmwd, Atp6v0a1, Sertad1, Dock3, Cbx3, Epm2aip1, Vav1, Nus1, Agbl3, Dnttip1, Gngt2, Mrps18c, Wdr11, Ndufc2, Ube2g1,
Mpg, Cdca3, Ffar1, Tusc3, Rps18, Capg, Chst12, Slc35f5, Mex3c, Rdh14, Stat1, Arrb2, Kazald1, Ganab, Hspa4l, Myh3, Tnfrsf12a, Eea1, Efcab7, Il2rg, Galnt11, Ppm1a, Arhgap30, Uspl1, Trmt112,
Dcp2, Map4k4, Laptm5, Slc15a3, Bahcc1, Elp2, Rasal1, Mpo, Isg20l2, Slc16a1, Arid5a, Kbtbd7, Lpgat1, Socs1, Oplah, Plcl1, Riok2, Ube2g2, Htr3a, Acbd6, Galr3, Acvr2b, Cops8, Ehd2, Fus,
Mllt11, Nipsnap1, Mier1, Sri, Irf2, Gpr137c, Ddx59, Rgl2, Nol9, Gigyf2, Ssrp1, Znhit2, Tmed2, Tcp11l2, Tmem70, Chrac1, Xtbd1, Lyl1, Lmbrd1, Mmp15, Gsr, Calu, Alkbh7, Tmco1, Ambra1,
Dvl1, Rap2a, Ypel1, Mc5r, B4galt3, Aox1, Rpl37, Carm1, Fam120b, Klc4, Casp8, Ak1, Atg4c, Necap1, Ube2f, Clk4, Inha, Tmed10, Ntn5, Rnf43, Dock8, Kifc2, Gk5, Opa1, Rasl11a,
Dedd, P2ry14, Glrx5, Zbed4, Trip6, Kctd20, Psmd2, Dcaf13, Phax, Pms2, Kbtbd4, Nup205, Dusp6, Cul4a, Drc8, Hibch, Ier3ip1, Sod2, Hmg20a, Rela, Lancl3, Sft2d3, Oxct1, Ezh1, Ppib,
Mpnd, Ddost, Ccdc18, Rundc1, Zc3h15, Sphk2, Txnrd2, Slc31a2, Eif2b5, Mrpl1, Stoml1, Tas1r3, Dut, Gdpd5, Add3, Hoxd8, Vps37a, Actn1, Cryz, Hhex, Stx1a, Xkr7, Rmi1, Rnf125, Tusc1,
Pou4f2, Zyx, Adipor1, E2f5, Sec23ip, Arid4a, Ap4m1, Lyar, Nsl1, Tnnc1, Rab19, Ddah2, Tsen34, Apbb1ip, Sik3, Mllt10, Aldh9a1, Csrp1, Vps52, Pank2, Fbxo22, Snapc5, Rdh10, Clybl, Dhx8,
Trim8, Higd2a, Hexim2, Plcl2, Mapk1ip1l, Zscan21, Zc3h7b, Tdg, Lpar6, Ccr10, Hnrnpf, Agfg1, Dcaf10, Rab34, Rnf8, Lhpp, Rbm33, Txndc2, Mapk12, Foxj3, Fam76b, Exosc7, Cks2, Tsc22d4, Exoc6,
Trem1, Klhl25, Tspan4, Rpl28, Sdf4, Socs4, Elmo1, Fem1a, Lrp11, Acsf3, Acbd5, Pygo2, Cnrip1, Id1, Rap2b, Ints5, Rbpj, Nup160, Adrm1, Lmnb1, Gpd2, Rnpepl1, Zc3h12d, Dbnl, Ube2r2,
Marcksl1, Cebpa, Pik3c2b, Nmnat3, Atg9a, Prrg2, Mdc1, Trip10, Cnst, Pcsk7, Sdcbp, Insig1, Fosl2, Emp1, Zfp3, Ttc21a, Itgb5, Foxc1, Nt5m, Crim1, Rhoc, Nedd8, Taco1, Sncb, Kit,
Ccnjl, Pim1, Cpt1c, Gstm1, Clvs1, Usp49, Ivns1abp, Ube2d3, Neu4, Sike1, Gcnt2, Pex1, Trpv2, Plcb3, Eef1d, Tfdp1, Hrh2, Srp9, Axin1, Tmem123, Lpar5, Tmem38a, Pip5k1c, Cdkn1a, Tmbim4,
Fam181b, Mgat2, Tufm, Tm2d2, Rpl35a, Plekha4, Cenpl, Ints7, Rcan2, Rpl27, Ccdc159, Arl15, Xrn2, Sdhb, Mnt, Pop5, Lrriq3, Lrrfip1, Ccdc78, Ube2q1, Paqr8, Ogg1, Adcy3, Gys1, Mocs1,
Tbc1d19, Naa25, Ranbp2, Bcl2l11, Bicd1, Fbxl15, Gemin6, Clptm1l, Casp7, Prdx1, Med29, Ly6g6f, Cc2d1b, Slc48a1, Upf3a, Cd3e, Agpat5, Polr1a, Cdc37, Lyrm2, Fut7, Gcc2, Cyb5b, Rabif, Cited2,
Zfp36l2, Dnaja1, Mrpl4, Arl4d, Pet117, Dennd3, Lmf1, R3hdm1, Arpp19, Fbxl14, Elk4, Hspe1, Atad2b, Erlin2, Tnfrsf21, Ndufv2, Zc3h13, Pld2, Itm2c, Cchcr1, Uso1, Kifc1, Hgfac, F10, Cbfb,
Trmu, Fzd7, Nudt1, Dlgap4, Papln, Ifngr2, Lix1, Gdi2, Elf1, Kif1c, Abl1, Phospho2, Ablim2, Lst1, Zc3h6, Trmt2a, Aagab, Gem, Odf4, Sbk1, Coq10b, Pde10a, Snx17, Tubb3, Entpd6,
Cryzl1, Dhrs3, Hddc2, Rnf14, Dcaf8, Vps16, Mthfd2l, Pde8a, Dctn5, Fth1, Smpd4, Kctd11, Ddx31, Ctnnb1, Mcl1, Per2, Cd244a, P2rx7, Eif2b3, Purb, Ankle2, Por, Sigmar1, Dcp1a, Trrap,
Rxrb, Srrm2, Tkt, Casp3, Cd164, Kpna1, Ptprn, Mtx3, Ddit4, Vstm2l, Bend3, Ssbp4, Mapk1, Ctcf, Phf20, Gpx1, Snai1, Zcchc8, Tspyl4, Ttc1, Slc61a1, Ddx5, Dpm1, Cdca7, Gins3,
Fam185a, Apoa1, Celf1, Cd101, Fmc1, Obscn, Gnl1, Smg1, Ankhd1, Pnn, Map3k3, Morn2, Prelid1, Clk2, Actr3b, Fyn, Prkar1a, Srp19, Mcoln1, Ctsa, Sos2, Ccnd3, Hps6, Chmp6, Ptgs2,
Snx15, Mafg, Supt3, Ing1, Arhgap1, Casd1, Mtx2, Kdm5b, Arhgef1, Tpp2, Cuedc2, Efna1, Plekha1, Acss2, Oma1, Thada, Myo19, Gclm, Cln5, Rbbp5, Pdk1, Setd1a, Pdcd7, Slc19a2, Dock4,
Trib1, Plek, Gapdhs, Naglu, Anapc10, Capn10, Mex3b, Ifitm3, Il10, Xrn1, Lrrc8b, Ano6, Rcn3, Bphl, Arhgef2, Ube2k, Mrpl21, Ppp1r7, Lrrc58, Nom1, Slc25a44, Ctu2, Txnl4b, Nppb, Gnb1,
Gnaq, Cep250, Dennd4b, Pten, Gm2a, Fchsd2, Rfk, Rcbtb1, Tead3, Abca3, Enc1, Smad7, Mrpl44, Faf2, Wdr59, Bola3, Extl2, Ptpmt1, Sox4, Znrf2, Timcc, Map3k2, Prkch, Rps21, Lrrc47,
Fbxo36, Speg, Tap1, Lta, Nek4, Crtc2, Ccr2, Copa, Wnk4, Fbxo10, Nkpd1, Ccpg1, Dnajb2, Akap13, Lbh, Ppa2, Fancm, Sgip1, Il17rd, Cish, Fam174a, Vdac1, Myo6, Cdt1, Myo1f,
Ankrd16, Fam98b, Rptor, Mkrn2, Prkdc, Rapgef1, Pgam1, Zfp512b, Rps28, Foxn2, Eef2k, Rin3, Ipp, Uchl5, Agap1, Cd48, Tnks2, Neurl1b, Irak2, Cyp20a1, Tssk6, Tor2a, Fmnl1, Zmiz1, Mocs3,
Thap6, Acbd3, Stmn1, Parp9, Slc25a41, Def8, Tmem135, Top3b, Rplp0, Ahsa1, Lrp8, Ccdc142, Dnttip2, Trim17, Kin, Ing3, Atic, Rnase4, Calr, Tmem64, Snrpa1, Pld4, S1pr4, Gdf9, Ly96,
Ccdc126, Trabd, Lin9, Tgs1, Ascc3, C1qtnf3, Mutyh, Klf1, Senp6, Lmbrd2, Xpo5, Ndufs7, Topbp1, Dmrta2, Grk6, Tcp1, Fmn2, Eif1b, Nhlrc4, Rnf150, Unc50, Msl2, Lsm2, Nagk, Gclc, Aurkaip1,
Rpp25, Lipt2, Ptpn9, Srd5a3, Polr2f, Csde1, Hnrnph1, Cdc7, Ntan1, Mx2, Tubb6, Atp10a, Foxk2, Adk, Mipep, Tekt2, Ppp4r1, Crb3, Ift20, Dhx16, Rhbdl3, Seh1l, Mybbp1a, Iscu, Med23,
Vim, Zbtb41, Cog2, Banp, Fam171b, Sipa1l1, Ctr9, Slc7a8, Map2k2, Clcn7, Birc6, Drg2, Sft2d1, Haus2, Echdc1, Fam72a, Unc13a, Creb3, Hydin, Galk2, Trim11, Trem2, Asb15, Atl1, Pkdcc,
Pfdn2, Eml4, Chd9, Hars2, Dnajb12, Usp30, Stx16, Arnt, Casp9, Pgk1, Tigd5, Rab36, Rev3l, Gbe1, Vti1a, Pi4k2a, Birc5, Mettl9, Mrps34, Cercam, Zgpat, Ahdc1, Clec4d, Ppm1b, Creb1,
Slc39a7, Rplp1, Cyp2w1, Pigc, Ilk, Arl8b, Acvr2a, Mgat1, Ncbp1, Anp32a, Bbc3, Atpaf1, Zmym2, Stk16, Hook3, Ube2j2, Dtx4, Glul, Etnk1, Wdr41, Nufip1, Cox5a, Prcp, Faf1, Glis2,
Ndufa11, Cxxc5, Utp3, Dgkd, Tgfb1, Alkbh5, Sesn1, Ptma, Ppard, Rpl10a, Pnp, Snrpc, Slc1a5, Lzic, Nufip2, Mks1, Azi2, Heatr6, Yod1, Rapgef6, Ptpn22, Vwa1, Ppif, Ppdpf, Nherf1,
Zhx2, Mapkbp1, Foxo1, Rnf139, Cic, Arpc5, Celsr3, Mxi1, Dnajc11, Lrrc8d, Ppia, Map1lc3b, Clic1, Bcs1l, Dapk1, Spg21, Eif4ebp1, Gdf15, Med4, Zscan10, Tmem88, Atp6v1g2, Snap29, Usp40, Nmt2,
Cstf3, Wdr36, Stard7, Arhgef11, Safb, Yipf4, Slc30a4, Cspp1, Tmem175, Gcat, Myg1, Itgb3, Parp4, Mbd2, Nek8, Dimt1, Rbbp6, Atp6v1c1, Kctd9, Stx1b, Ebi3, Nceh1, Ankrd54, Rcbtb2, Picalm,
Scamp4, Gtf2e2, Cd81, B3gat2, Hipk1, Rcn2, Tomm20, Nfatc3, Zfp57, Abcc1, Hoxa5, Pnkp, Shoc2, Lrch3, Slc18a1, Gadd45g, Ccdc59, Esyt2, Msh6, Wnt6, Ints9, Zc3h4, Synj1, Tbl2, Ubqln4,
Runx3, Morc3, Tsc2, Pstk, Osbpl2, Ccnt2, Lag3, Ppp2cb, Tspo, Ptpn21, Nup37, Cd274, Cox5b, Tbc1d22b, Sntb2, Mtch2, Guf1, Yy1, Tpm4, Igsf8, Vac14, Thoc1, Ndufa8, Ccng2, Elk1,
Ctbs, Adh5, Rcor2, Tfdp2, Ptgs1, Bcl10, Prpf31, Ctse, Tbl1xr1, Tor1aip2, Slc35d3, Polr3b, P2ry1, Pak1ip1, Foxb2, Nt5dc3, Kif15, Pf4, Shisa5, Jak2, Ift88, Pih1d2, Itpkb, Trim35

Set: GFI1B 20887958 ChIP-Seq HPC-7 Mouse
Study: PMID:20887958
